Phenotype: Protein-losing enteropathy
Organism: Homo sapiens
Source: Human Phenotype Ontology gene annotations
Abnormal loss of protein from the digestive tract related to excessive leakage of plasma proteins into the lumen of the gastrointestinal tract.
Identifier: HP:0002243
Parent terms: is a Abnormal small intestine morphology

Genes with this phenotype in their diseases (21):
- DZIP1L (DAZ interacting zinc finger protein 1 like): Autosomal recessive polycystic kidney disease (ORPHA:731, occasional)
- STAT1 (signal transducer and activator of transcription 1): autoimmune enteropathy and endocrinopathy - susceptibility to chronic infections syndrome (OMIM:614162, 2/5)
- COG8 (component of oligomeric golgi complex 8): COG8-CDG (ORPHA:95428, frequent)
- ALG1 (ALG1 chitobiosyldiphosphodolichol beta-mannosyltransferase): ALG1-CDG (ORPHA:79327, occasional)
- BMPR1A (bone morphogenetic protein receptor type 1A): Juvenile polyposis of infancy (ORPHA:79076, frequent)
- PLVAP (plasmalemma vesicle associated protein): diarrhea 10, protein-losing enteropathy type (OMIM:618183, 1/1)
- PIK3C2A (phosphatidylinositol-4-phosphate 3-kinase catalytic subunit type 2 alpha): oculocerebrodental syndrome (OMIM:618440)
- ALG8 (ALG8 alpha-1,3-glucosyltransferase): ALG8-congenital disorder of glycosylation (OMIM:608104, 1/1)
- PKHD1 (PKHD1 ciliary IPT domain containing fibrocystin/polyductin): Autosomal recessive polycystic kidney disease (ORPHA:731, occasional)
- CD55 (CD55 molecule (Cromer blood group)): (OMIM:613793, very rare); protein-losing enteropathy (OMIM:226300)
- CARD8 (caspase recruitment domain family member 8): inflammatory bowel disease 30 (OMIM:619079, 1/3)
- RNU6ATAC (RNA, U6atac small nuclear): Mendez-Johnson immunoneurologic syndrome (OMIM:621585, 1/1)
- ADAMTS3 (ADAM metallopeptidase with thrombospondin type 1 motif 3): hennekam lymphangiectasia-lymphedema syndrome 3 (OMIM:618154, 2/2)
- FOCAD (focadhesin): liver disease, severe congenital (OMIM:619991, 1/14)
- PTEN (phosphatase and tensin homolog): Juvenile polyposis of infancy (ORPHA:79076, frequent)
- DGAT1 (diacylglycerol O-acyltransferase 1): congenital diarrhea 7 with exudative enteropathy (OMIM:615863, 2/2)
- ALG6 (ALG6 alpha-1,3-glucosyltransferase): ALG6-CDG (ORPHA:79320, occasional)
- PET117 (PET117 cytochrome c oxidase chaperone): mitochondrial complex IV deficiency, nuclear type 19 (OMIM:619063, 1/2)
- MPI (mannose phosphate isomerase): MPI-CDG (ORPHA:79319, frequent); MPI-congenital disorder of glycosylation (OMIM:602579)
- BLNK (B cell linker): agammaglobulinemia 4, autosomal recessive (OMIM:613502, 1/1)
- CCBE1 (collagen and calcium binding EGF domains 1): Hennekam lymphangiectasia-lymphedema syndrome 1 (OMIM:235510)
